Organism: Drosophila melanogaster
Source: Gene Ontology annotations
Aspect: biological process
Evidence codes: IMP mutant phenotype

Genes annotated directly (2):
- mbo (members only): involved in, IMP PMID:14638854; IMP PMID:17032737
- Nup214 (Nucleoporin 214kD): involved in, IMP PMID:17032737

GO term: negative regulation of protein export from nucleus
Any process that stops, prevents, or reduces the frequency, rate or extent of the directed movement of proteins from the nucleus into the cytoplasm.
Identifier: GO:0046826
Synonyms: down regulation of protein export from nucleus; down-regulation of protein export from nucleus; downregulation of protein export from nucleus; negative regulation of protein export from cell nucleus; negative regulation of protein export out of nucleus; negative regulation of protein transport from nucleus to cytoplasm
Parent terms: is a negative regulation of nucleocytoplasmic transport; is a regulation of protein export from nucleus; is a maintenance of protein location in nucleus; is a negative regulation of intracellular protein transport
Regulates: negatively regulates protein export from nucleus
